# positive regulation of protein linear polyubiquitination

Organism: Macaca mulatta
Source: Gene Ontology annotations
Aspect: biological process
Evidence codes: IEA electronic annotation

Any process that activates or increases the frequency, rate or extent of protein linear polyubiquitination.

Genes annotated directly (2):
- PRKN (parkin RBR E3 ubiquitin protein ligase): involved in, IEA
- XIAP (X-linked inhibitor of apoptosis): involved in, IEA

Identifier: GO:1902530
Synonyms: up regulation of protein linear polyubiquitination; up-regulation of protein linear polyubiquitination; upregulation of protein linear polyubiquitination
Parent terms: is a regulation of protein linear polyubiquitination; is a positive regulation of protein polyubiquitination
Regulates: positively regulates protein linear polyubiquitination
